Organism: Danio rerio
Source: Alliance of Genome Resources disease annotations
Evidence codes: IEA electronic annotation

Associated genes (1):
- ufsp2 (ufm1-specific peptidase 2): implicated via orthology, IEA based on UFSP2 (Hsa)

Disease: Beukes hip dysplasia
An osteochondrodysplasia that is characterized by bilateral dysmorphism of the proximal femur resulting in severe progressive degenerative osteoarthritis of the hip joint in early adulthood that has material basis in heterozygous mutation in UFSP2 on chromosome 4q35.1.
Identifier: DOID:0111367
Synonyms: Beukes familial hip dysplasia; BFHD; BHD; Cilliers-Beighton syndrome; Hip Dysplasia, Beukes Type; premature degenerative osteoarthropathy of hip
Parent terms: is a autosomal dominant disease; is a osteochondrodysplasia; is a Congenital Hip Dislocation
